Organism: Homo sapiens
Source: Gene Ontology annotations
Aspect: biological process
Evidence codes: IDA direct assay; ISS sequence or structural similarity

Genes annotated directly (12):
- RGN (regucalcin): involved in, ISS
- DNAJB11 (DnaJ heat shock protein family (Hsp40) member B11): involved in, IDA (has input HSPA5) PMID:20335166
- TNNT2 (troponin T2, cardiac type): involved in, IDA PMID:10850966; IDA PMID:12186860
- TOR1AIP2 (torsin 1A interacting protein 2): involved in, IDA PMID:23569223; IDA PMID:24275647
- DNAJC24 (DnaJ heat shock protein family (Hsp40) member C24): involved in, IDA PMID:22367199
- AHSA1 (activator of HSP90 ATPase activity 1): involved in, IDA (has input HSP90AA1) PMID:29127155
- TOR1AIP1 (torsin 1A interacting protein 1): involved in, IDA PMID:23569223
- DNAJC9 (DnaJ heat shock protein family (Hsp40) member C9): involved in, IDA (has input UniProtKB:P0DMV9; has input UniProtKB:P0DMV8; has input HSPA1L) PMID:17182002
- DNAJB2 (DnaJ heat shock protein family (Hsp40) member B2): involved in, IDA PMID:22219199; IDA PMID:7957263
- CHTOP (chromatin target of PRMT1): involved in, IDA PMID:23299939
- FGF10 (fibroblast growth factor 10): involved in, IDA PMID:12804770
- GABARAPL2 (GABA type A receptor associated protein like 2): involved in, ISS PMID:10747018

Further genes annotated to more specific terms (6):
- HNRNPU (heterogeneous nuclear ribonucleoprotein U)
- SSBP1 (single stranded DNA binding protein 1)
- ATP2A1 (ATPase sarcoplasmic/endoplasmic reticulum Ca2+ transporting 1)
- SETMAR (SET and mariner transposase domain methyltransferase)
- TNNT3 (troponin T3, fast skeletal type)
- PLSCR1 (phospholipid scramblase 1)

GO term: positive regulation of ATP-dependent activity
Any process that activates or increases the rate of an ATP-dependent activity.
Identifier: GO:0032781
Synonyms: positive regulation of adenosinetriphosphatase activity; positive regulation of ATPase activity; up regulation of ATPase activity; up-regulation of ATPase activity; upregulation of ATPase activity
Parent terms: is a regulation of ATP-dependent activity; is a positive regulation of molecular function
Child terms with annotated genes: positive regulation of helicase activity (2); positive regulation of ATPase-coupled calcium transmembrane transporter activity (1); positive regulation of calcium-dependent ATPase activity (1); positive regulation of DNA topoisomerase (ATP-hydrolyzing) activity (3)
